GO term: regulation of cardiac muscle contraction by calcium ion signaling
Species: Canis lupus familiaris
Database: Gene Ontology annotations
Description: Any process that modulates the frequency, rate or extent of cardiac muscle contraction by changing the calcium ion signals that trigger contraction.
Identifier: GO:0010882
Synonyms: regulation of cardiac muscle contraction by calcium ion signalling
Parent terms: is a calcium-mediated signaling; is a regulation of cardiac muscle contraction
Child terms with annotated genes: regulation of cardiac muscle contraction by regulation of the release of sequestered calcium ion (7)
Aspect: biological process
Evidence codes: IBA biological aspect of ancestor; IEA electronic annotation

Genes annotated directly (4):
- SLC9A1 (solute carrier family 9 member A1): involved in, IEA
- RYR2 (ryanodine receptor 2): involved in, IEA
- ATP2A2 (ATPase sarcoplasmic/endoplasmic reticulum Ca2+ transporting 2): involved in, IBA
- ATP1B1 (ATPase Na+/K+ transporting subunit beta 1): involved in, IEA

Further genes annotated to more specific terms (6):
ASPH CASQ2 FKBP1A FKBP1B LOC119880472 TRDN
